# cornified envelope

Organism: Homo sapiens
Source: Harmonizome dataset GO Cellular Component Annotations 2025
Set type: cellular component
Association: gene-cellular component associations from curated gene annotations
Measurement: association by literature curation

A type of plasma membrane that has been modified through addition of distinct intracellular and extracellular components, including ceramide, found in cornifying epithelial cells (corneocytes). (Gene Ontology, GO_0001533)

Genes (43):
KRT2 SPRR2A CDSN EVPL TCHH KRT1 ANXA1 HRNR JUP PI3 DSG2 RCAN1 SPRR3 CYSRT1 KRT10 PKP2 FLG2 LORICRIN DSG1 DSG4 RPTN DSPP CNFN SPRR2F IVL
PKP3 PPL LCE1D SPRR1A SPRR2E FLG SPRR2B PKP1 CSTA KAZN DSG3 SCEL SPRR1B SPRR2D PKP4 DSC3 SPRR2G TGM1

Link: http://amigo.geneontology.org/amigo/term/GO:0001533
